# 16423883-Table3

Organism: Homo sapiens
Source: Harmonizome dataset GeneSigDB Published Gene Signatures
Set type: PubMedID
Association: gene-PubMedID associations by PubMedID of publication reporting gene signature
Measurement: association by data aggregation

Genes (36):
- ACOT1 (acyl-CoA thioesterase 1)
- ADH4 (alcohol dehydrogenase 4 (class II), pi polypeptide)
- ALAS2 (5'-aminolevulinate synthase 2)
- ALDH1B1 (aldehyde dehydrogenase 1 family member B1)
- APOA4 (apolipoprotein A4)
- APOC2 (apolipoprotein C2)
- APOM (apolipoprotein M)
- CYP17A1 (cytochrome P450 family 17 subfamily A member 1)
- CYP51A1 (cytochrome P450 family 51 subfamily A member 1)
- ELOVL6 (ELOVL fatty acid elongase 6)
- FASN (fatty acid synthase)
- G6PC1 (glucose-6-phosphatase catalytic subunit 1)
- GBE1 (1,4-alpha-glucan branching enzyme 1)
- GCK (glucokinase)
- GLO1 (glyoxalase I)
- GPD2 (glycerol-3-phosphate dehydrogenase 2)
- HMGCR (3-hydroxy-3-methylglutaryl-CoA reductase)
- HMGCS1 (3-hydroxy-3-methylglutaryl-CoA synthase 1)
- IDI1 (isopentenyl-diphosphate delta isomerase 1)
- KHK (ketohexokinase)
- KLB (klotho beta)
- LDLR (low density lipoprotein receptor)
- LIPC (lipase C, hepatic type)
- LIPG (lipase G, endothelial type)
- LPIN1 (lipin 1)
- LPL (lipoprotein lipase)
- LYZ (lysozyme)
- NSDHL (NAD(P) dependent 3-beta-hydroxysteroid dehydrogenase NSDHL)
- PGM3 (phosphoglucomutase 3)
- PLTP (phospholipid transfer protein)
- PPP1R3B (protein phosphatase 1 regulatory subunit 3B)
- PPP1R3C (protein phosphatase 1 regulatory subunit 3C)
- SLC2A2 (solute carrier family 2 member 2)
- SLC3A1 (solute carrier family 3 member 1)
- SREBF1 (sterol regulatory element binding transcription factor 1)
- TPI1 (triosephosphate isomerase 1)

Study: PMID:16423883
Link: http://genesigdb.org/genesigdb/signaturedetail.jsp?signatureId=16423883-Table3
